Alpha-crystallin (CRYA)
Therapeutic Target Database, preclinical target



Drugs by highest clinical status
Preclinical: 2E9IgA1
